microRNA set: pulmonary myocardium development (GO:0003350)
Species: Mus musculus
Database: miEAA, GO Annotations indirect mature

microRNAs (4):
mmu-miR-125b-1-3p, mmu-miR-17-5p, mmu-miR-181a-5p, mmu-miR-301b-3p
